# 2-hydroxy-ATP hydrolase activity (GO:0106377)

Organism: Homo sapiens
Source: miEAA, GO Annotations indirect mature

microRNAs (1):
- hsa-miR-145-5p
